B cell adhesion
Homo sapiens, Gene Ontology annotations

The attachment of a B cell to another cell via adhesion molecules.

Identifier: GO:0097323
Parent terms: is a leukocyte cell-cell adhesion
Aspect: biological process
Evidence codes: IDA direct assay

Genes annotated directly (2):
- CD209 (CD209 molecule): involved in, IDA PMID:12421943
- CLECL1 (C-type lectin like 1): involved in, IDA PMID:12421943
